gamma-butyrobetaine dioxygenase activity
Danio rerio, Gene Ontology annotations

Catalysis of the reaction: 2-oxoglutarate + 4-(trimethylammonio)butanoate + O2 = carnitine + CO2 + succinate.

Identifier: GO:0008336
Synonyms: g-butyrobetaine dioxygenase activity; gamma-butyrobetaine,2-oxoglutarate dioxygenase activity
Parent terms: is a 2-oxoglutarate-dependent dioxygenase activity
Aspect: molecular function
Evidence codes: IBA biological aspect of ancestor; IEA electronic annotation

Genes annotated directly (1):
- bbox1 (gamma-butyrobetaine hydroxylase 1): enables, IEA; IBA
